Organism: Drosophila melanogaster
Source: GTRD 18.06 (part 2 of 2)
Method: at least one ChIP-seq meta-cluster of the factor in the promoter, -1000 to +100 bp from the transcription start site

Bound genes, continued:
Hacl, ham, hang, Hap40, Haspin, hay, Hcf, Hcs, hd, HDAC3, HDAC6, hdm, HEATR2, hebe, heca, Hecw, heix, HemK1, HemK2, hep, heph, her, HERC2, Herc4, Herp,
Hers, Hex-A, Hexim, Hexo2, hfp, Hgsnat, Hibch, hid, HINT1, Hip1, Hip14, Hira, His3.3B, His3:CG31613, His4:CG31611, HisRS, HisT, Hk, HLH4C, Hmg-2, Hmgcl, HmgD, HmgZ, Hml, Hmt-1,
Hnf4, hng2, Ho, hob, hoe1, hog, homer, Hou, how, HP1b, HP1D3csd, HP5, Hpd, Hpf1, Hph, hpo, hppy, Hpr1, hpRNA:CR18854, HPS1, Hr3, Hr39, Hr78, Hr96, Hrb27C,
Hrd3, hrg, hrm, hry, Hs2st, Hsc20, Hsc70-3, Hsc70-4, Hsepi, Hsf, Hsl, Hsp23, Hsp27, Hsp60A, Hsp68, Hsp70Ba, Hsp70Bb, Hsp83, HSPC300, hth, htk, htl, HtrA2, hts, htt,
Hus1-like, Hydr1, ICA69, icln, Icmt, ics, idc, Idgf2, Idgf3, Idgf6, Idh, Idh3a, Idi, Ids, ifc, IFT43, ihog, IKKbeta, IKKepsilon, Ilk, IM18, imd, Iml1, Imp, ImpE3,
ImpL2, inaE, inc, Incenp, Indy, Ing5, Ino80, Inos, INPP5E, InR, insc, insv, IntS10, IntS11, IntS14, IntS3, IntS6, inv, Invadolysin, Inx2, Inx5, IP3K1, IP3K2, IPIP, Ipk1,
Ipk2, Ipp, Ir31a, Ir48c, Ir56e, Ir60b, Ir60e, Irbp18, Irc, Irk1, Irp-1A, Iswi, Itgbn, ITP, Itpr, jagn, janA, janB, Jarid2, Jasper, jet, Jhbp4, Jheh1, Jheh2, Jheh3,
JhI-21, JhI-26, jigr1, JIL-1, jim, jing, JMJD4, JMJD5, JMJD6, JMJD7, Jon25Bi, Jon65Ai, jp, Jra, jtb, JTBR, jumu, Jupiter, jvl, Kank, Kap3, Karl, Kat60, kat80, kay,
Kaz, Kcmf1, KdelR, Kdm3, kdn, Keap1, kek1, kek2, kek4, kel, Khc, kipf, kirre, klar, Klc, KLHL18, Klp10A, Klp64D, Klp98A, klu, Kmn2, ko, koi, Kots, Kpc1,
Kpc2, Kr-h2, kra, kraken, kri, krimp, Krn, KrT95D, krz, kst, Kua, kug, kuk, Kul, kz, l(1)10Bb, l(1)G0196, l(1)G0320, l(1)G0469, l(2)05714, l(2)09851, l(2)34Fd, l(2)37Cb, l(2)37Cd, l(2)dtl,
l(2)gd1, l(2)gl, l(2)k01209, l(2)k05819, l(2)k09022, l(2)k09913, l(2)k14505, l(2)SH0834, l(3)04053, l(3)05822, l(3)07882, l(3)72Dp, l(3)73Ah, l(3)87Df, l(3)L1231, l(3)mbt, l(3)psg2, L2HGDH, Lac, lace, lama, LamC, Lamtor2, Lamtor3, LanA,
LanB1, LanB2, lap, larp, Larp7, lawc, lbe, lbk, lbl, lbm, LBR, Ldaf1, ldbr, lds, lectin-22C, lectin-24Db, lectin-28C, Letm1, levy, lgs, lic, lig, lili, lilli, Lim1,
Lim3, Lime, LIMK1, lin, lin-52, Lip4, Liprin-alpha, Lipt1, Lipt2, Lis-1, Lk6, Lkb1, lmgA, lmgB, Lmpt, lncRNA:CR30055, lncRNA:CR31044, lncRNA:CR31840, lncRNA:CR32027, lncRNA:CR32218, lncRNA:CR32368, lncRNA:CR32636, lncRNA:CR33963, lncRNA:CR33987, lncRNA:CR42549,
lncRNA:CR42657, lncRNA:CR42719, lncRNA:CR42746, lncRNA:CR42794, lncRNA:CR42861, lncRNA:CR42874, lncRNA:CR43130, lncRNA:CR43144, lncRNA:CR43174, lncRNA:CR43242, lncRNA:CR43256, lncRNA:CR43280, lncRNA:CR43287, lncRNA:CR43431, lncRNA:CR43459, lncRNA:CR43493, lncRNA:CR43496, lncRNA:CR43611, lncRNA:CR43626, lncRNA:CR43644, lncRNA:CR43650, lncRNA:CR43651, lncRNA:CR43654, lncRNA:CR43656, lncRNA:CR43686,
lncRNA:CR43765, lncRNA:CR43837, lncRNA:CR43849, lncRNA:CR43857, lncRNA:CR43878, lncRNA:CR43900, lncRNA:CR43907, lncRNA:CR43911, lncRNA:CR43928, lncRNA:CR43929, lncRNA:CR43945, lncRNA:CR43958, lncRNA:CR43995, lncRNA:CR44016, lncRNA:CR44032, lncRNA:CR44034, lncRNA:CR44056, lncRNA:CR44103, lncRNA:CR44127, lncRNA:CR44149, lncRNA:CR44161, lncRNA:CR44172, lncRNA:CR44206, lncRNA:CR44218, lncRNA:CR44276,
lncRNA:CR44281, lncRNA:CR44331, lncRNA:CR44339, lncRNA:CR44353, lncRNA:CR44392, lncRNA:CR44410, lncRNA:CR44415, lncRNA:CR44440, lncRNA:CR44471, lncRNA:CR44489, lncRNA:CR44498, lncRNA:CR44499, lncRNA:CR44503, lncRNA:CR44507, lncRNA:CR44517, lncRNA:CR44522, lncRNA:CR44524, lncRNA:CR44526, lncRNA:CR44530, lncRNA:CR44544, lncRNA:CR44545, lncRNA:CR44589, lncRNA:CR44620, lncRNA:CR44632, lncRNA:CR44655,
lncRNA:CR44661, lncRNA:CR44662, lncRNA:CR44667, lncRNA:CR44679, lncRNA:CR44701, lncRNA:CR44712, lncRNA:CR44713, lncRNA:CR44714, lncRNA:CR44717, lncRNA:CR44720, lncRNA:CR44726, lncRNA:CR44727, lncRNA:CR44728, lncRNA:CR44733, lncRNA:CR44740, lncRNA:CR44754, lncRNA:CR44759, lncRNA:CR44762, lncRNA:CR44763, lncRNA:CR44773, lncRNA:CR44784, lncRNA:CR44805, lncRNA:CR44809, lncRNA:CR44831, lncRNA:CR44842,
lncRNA:CR44855, lncRNA:CR44868, lncRNA:CR44885, lncRNA:CR44904, lncRNA:CR44905, lncRNA:CR44919, lncRNA:CR44933, lncRNA:CR44938, lncRNA:CR44953, lncRNA:CR44966, lncRNA:CR44974, lncRNA:CR44977, lncRNA:CR44994, lncRNA:CR44999, lncRNA:CR45018, lncRNA:CR45117, lncRNA:CR45118, lncRNA:CR45165, lncRNA:CR45166, lncRNA:CR45168, lncRNA:CR45181, lncRNA:CR45183, lncRNA:CR45187, lncRNA:CR45201, lncRNA:CR45212,
lncRNA:CR45215, lncRNA:CR45221, lncRNA:CR45245, lncRNA:CR45251, lncRNA:CR45267, lncRNA:CR45277, lncRNA:CR45280, lncRNA:CR45291, lncRNA:CR45297, lncRNA:CR45352, lncRNA:CR45355, lncRNA:CR45363, lncRNA:CR45364, lncRNA:CR45393, lncRNA:CR45400, lncRNA:CR45404, lncRNA:CR45433, lncRNA:CR45438, lncRNA:CR45461, lncRNA:CR45463, lncRNA:CR45472, lncRNA:CR45478, lncRNA:CR45530, lncRNA:CR45531, lncRNA:CR45540,
lncRNA:CR45564, lncRNA:CR45582, lncRNA:CR45610, lncRNA:CR45637, lncRNA:CR45638, lncRNA:CR45639, lncRNA:CR45640, lncRNA:CR45650, lncRNA:CR45661, lncRNA:CR45678, lncRNA:CR45717, lncRNA:CR45755, lncRNA:CR45758, lncRNA:CR45805, lncRNA:CR45820, lncRNA:CR45937, lncRNA:CR45939, lncRNA:CR45962, lncRNA:CR45973, lncRNA:CR45997, lncRNA:CR46015, lncRNA:CR46036, lncRNA:CR46075, lncRNA:CR46085, lncRNA:CR46095,
lncRNA:CR46102, lncRNA:CR46147, lncRNA:CR46153, lncRNA:CR46243, lncRNA:CR46257, lncRNA:CR46258, lncRNA:CR46322, lncRNA:CR46336, lncRNA:Hsromega, lncRNA:iab8, lncRNA:Irar, lncRNA:marge, lncRNA:roX1, Lnk, lobo, loco, loj, lok, lola, lolal, Lon, Lpin, LpR1, lqfR, Lrch,
LRP1, Lrp4, LRR, Lrrk, Lsd-1, Lsd-2, LSm-4, LSm1, Lsm10, Lsm11, Lsm12a, LSm7, Ltn1, lute, lva, M1BP, mab-21, mAcon1, Mad, Madm, maf-S, Maf1, magu, mahj, mal,
mam, mamo, MAN1, Manf, Map205, MAPk-Ak2, Mapmodulin, Marc, Marcal1, Marf1, mars, Mat1, Mat89Ba, mats, Mau2, mbc, mbf1, mbl, Mbs, mbt, Mccc1, Mccc2, Mcm2, Mcm3, Mcm5,
Mcm7, Mco4, Mct1, Mctp, MCTS1, MCU, mdy, Mec2, MED14, MED16, MED17, MED18, MED19, MED20, MED21, MED23, MED26, MED27, MED28, MED30, MED31, MED4, MED8, MED9, Mef2,
mEFTs, mEFTu2, mei-217, mei-218, mei-38, mei-41, mei-P26, mei-S332, mei-W68, meigo, Mekk1, Meltrin, Membrin, Men, Men-b, MEP-1, Mes2, MESK2, meso18E, MESR4, MESR6, Mettl14, Mettl3, mew, mfas,
Mfe2, mfrn, MFS10, MFS14, MFS15, MFS16, MFS18, MFS3, Mgat1, Mgat2, Mgat3, Mgat4a, Mgstl, Mgtor, mh, mi, Mi-2, mib1, mib2, Mical, MICAL-like, MICU1, mid, mIF2, Miga,
milt, mino, mip120, miple2, mir-1008, mir-14, mir-184, mir-2493, mir-2496, mir-275, mir-279, mir-282, mir-303, mir-305, mir-34, mir-4911, mir-4912, mir-4918, mir-4942, mir-4949, mir-4955, mir-4957, mir-4962, mir-4968, mir-4974,
mir-4975, mir-4977, mir-4978, mir-4981, mir-4985, mir-8, mir-9370, mir-9377, mir-9380, mir-966, mir-982, mir-986, mir-995, mir-ban, Miro, mirr, Mitf, Mitofilin, mkg-p, Mkk4, Mkp, MKP-4, Mkp3, Mlc2, mldr,
mlt, Mmp1, Mmp2, Mms19, mmy, mnb, mnd, Mnr, Mnt, Mo25, Mob2, Mob4, Moca-cyp, Mocs1, mod, mod(mdg4), Moe, mof, moi, mol, Mon1, Mondo, moody, mor, morgue,
Mov10, MP1, Mpc1, Mpcp2, Mpp6, Mppe, Mps1, mRF1, MRG15, MrgBP, Mrgn1, mri, mrj, mrn, mRNA-cap, MRP, mRpL1, mRpL11, mRpL12, mRpL13, mRpL16, mRpL17, mRpL18, mRpL20, mRpL24,
mRpL3, mRpL30, mRpL35, mRpL39, mRpL4, mRpL41, mRpL42, mRpL43, mRpL44, mRpL45, mRpL47, mRpL48, mRpL51, mRpL52, mRpL53, mRpL54, mRpL55, mRpL9, mRpS10, mRpS11, mRpS14, mRpS16, mRpS17, mRpS18B, mRpS2,
mRpS22, mRpS23, mRpS28, mRpS29, mRpS30, mRpS6, mRRF2, mrt, mrva, msd1, msi, msk, msl-1, msn, Msp300, mspo, MsrA, Mst36Fa, Mst85C, MTA1-like, Mtap, Mtch, mtd, MTF-1, mtgo,
mth, mthl1, mthl10, mthl14, mthl3, mthl5, Mtl, Mtmr6, MtnA, MtnD, MtnE, Mtpalpha, mtSSB, mTTF, mtTFB2, mu2, Mur11Da, Mur2B, mura, mus101, mus301, mus304, mus312, mus81, muskelin,
mute, Muted, Mvb12, Mvd, Mvk, Mvl, mxc, Myb, Mybbp1A, Myc, myd, Myd88, myo, Myo28B1, Myo31DF, Myo61F, Myo95E, mys, N, Naa15-16, Naa20A, Naa30A, Naa40, Naa60, Naa80,
Naam, nac, nAChRalpha6, NaCP60E, Nadk1a, Nadk1b, Nadk2, Nagk, Naglu, Nak, nan, NaPi-III, Naprt, NAT1, Naus, Naxd, nbs, NC2alpha, Nca, Ncc69, Ncoa6, ND-15, ND-18, ND-20, ND-23,
ND-30, ND-51, ND-75, ND-AGGG, ND-B14.5A, ND-B15, ND-B22, ND-B8, ND-MLRQ, ND-MNLL, Ndc80, Ndfip, NdufV3, neb, Neb-cGP, nebu, Nedd4, nej, Nelf-A, NELF-B, Nelf-E, Nemp, nemy, Nepl19, Nepl20,
Nepl4, Nepl8, nero, nesd, net, NetA, NetB, neur, Nf-YA, Nf-YB, Nf-YC, Nf1, NFAT, Nha2, Nhe3, NijB, Nin, NiPp1, Nipped-A, Nipsnap, NK7.1, NLaz, Nlp, nmd, Nmd3,
Nmda1, Nmdmc, nmdyn-D7, Nmnat, nmo, Nmt, Nnf1a, Nnk, Nnp-1, noc, nod, noi, nom, Non2, nonA-l, Nop17l, Nop56, Nop60B, Nopp140, Nost, Not1, Not3, Npc1a, Npc2b, Npc2e,
Nph, Npl4, Nprl3, Nrd1, Nrg, Nrt, nrv1, nrv2, Ns1, Ns2, Ns3, NSD, Nse4, Nsf2, nsl1, nSMase, Nt5b, Nt5c, Ntan1, ntc, Ntf-2, Ntf-2r, Ntmt, NTPase, NtR,
Nuak, nub, Nubpl, NUCB1, nudC, nudE, nuf, Nuf2, Nufip, numb, Nup133, Nup153, Nup205, Nup358, Nup43, Nup44A, Nup50, Nup54, Nup58, Nup75, Nup98-96, nwk, nxf2, nxf4, Nxt1,
Oatp74D, Obp47b, Obp49a, Obp56b, oc, Ocrl, Oda, Odj, Oga, Ogdh, Ogg1, ogre, olf186-M, olf413, Oli, opa, Opbp, Or88a, Or9a, Orai, orb, orb2, Orc2, Orc3, Orc4,
Orc5, Orc6, Orcokinin, Orct, orion, Orp8, Oseg1, osi, Osi2, osp, Ostgamma, osy, otk2, out, ova, ox, OXA1L, oys, p, p115, p120ctn, p23, p38a, p38b, p53,
P58IPK, P5CDh1, P5cr, P5cr-2, pAbp, Pabp2, pad, Paf-AHalpha, Paics, pain, Pak, Pal1, pall, pan, PAN2, PAN3, Panx, papi, PAPLA1, Papss, Papst2, par-1, par-6, Parg, Paris,
park, parvin, pasha, pasi2, Pask, Patj, Patr-1, Patronin, Patsas, Pax, Pbp45, Pbp49, Pbp95, Pc, PCB, Pcd, Pcf11, Pcif1, Pcl, pcm, Pcmt, PCNA, pcs, Pcyt1, Pde11,
Pde6, Pde8, Pde9, pdgy, Pdhb, Pdk, Pdk1, pdm3, Pdp1, Pdrg1, pds5, Pdxk, peb, Pef, peg, Pepck1, pes, Pex11ab, Pex11c, Pex12, Pex13, Pex5, Pez, Pfas, Pfdn6,
Pfrx, Pgam5, Pgant1, Pgant35A, Pgant9, PGAP2, PGAP3, Pgd, Pgi, Pgk, Pgls, Pglym78, Pgm1, PGRP-LA, PGRP-LE, PGRP-LF, PGRP-SA, ph-d, ph-p, Phae1, Phb2, PheRS-m, Phf7, PhKgamma, Phm,
phol, phr, phr6-4, Phs, phtf, Phyhd1, Pi3K21B, Pi3K68D, Pi3K92E, Pi4KIIalpha, Pi4KIIIalpha, PICK1, pico, Picot, pie, Piezo, Pif1A, Pif1B, PIG-F, PIG-G, PIG-K, PIG-M, PIG-N, PIG-P, PIG-Q,
PIG-V, PIG-Wa, PIG-Wb, pigeon, pigs, Pih1D1, Pink1, Pino, pippin, Pis, Pisd, pit, Pits, pix, pk, Pka-C1, Pka-C3, Pka-R1, Pka-R2, pkaap, Pkc98E, PKD, Pkn, Pld3, Pldn,
PlexB, Pli, pll, Plp, plum, plx, PMCA, Pmm2, Pms2, PNKP, Pnn, PNPase, pnr, pns, pnt, pnut, PNUTS, Poc1, pod1, poe, PolA2, PolD1, PolD2, POLDIP2, PolG1,
PolG2, PolI, polo, Polr1D, Polr1F, Polr1H, Polr2A, Polr2B, Polr2C, Polr2D, Polr2E, Polr2F, Polr2H, Polr2I, Polr2L, Polr3A, Polr3D, Polr3E, Polr3F, PolrMT, Pomp, pont, Pop1, Pop2, Pop4,
Pop5, porin, POSH, Poxm, Pp1alpha-96A, Pp2A-29B, Pp2B-14D, Pp4-19C, Ppa, Ppcdc, ppk29, Ppn, PPO3, PPP1R15, PPP4R2r, pps, Ppt1, Ppt2, PpV, prage, PRAS40, pre-mod(mdg4)-AA, pre-mod(mdg4)-AB, pre-mod(mdg4)-AD, pre-mod(mdg4)-AE,
pre-mod(mdg4)-C, pre-mod(mdg4)-E, pre-mod(mdg4)-N, pre-mod(mdg4)-O, pre-mod(mdg4)-U, pre-mod(mdg4)-V, pre-mod(mdg4)-W, pre-mod(mdg4)-X, pre-mod(mdg4)-Y, prg, Prim1, Prip, PRL-1, prod, promL, ProRS-m, Prosalpha4, Prosalpha5, Prosalpha6, Prosalpha7, Prosap, Prosbeta1, Prosbeta2, Prosbeta5, Prosbeta6,
Prp16, Prp19, Prp3, Prp39, Prp40, Prp5, Prp6, Prps, Prtl99C, prtp, Prx2, Prx4, Prx5, Prx6a, Prx6b, Prx6c, ps, Psa, Psc, Psf1, Psf2, Psf3, psq, ptc, Pten,
pths, Ptip, PTP-ER, Ptp4E, Ptp52F, Ptp69D, Ptp99A, Ptpmeg2, PTPMT1, Ptx1, Pu, puc, puf, pum, puml, Pur-alpha, Pus1, Pus10, Pvf1, Pvf2, px, PXo, pyd, pyd3, Pym,
pyr, Pyroxd1, pzg, QC, QIL1, qkr58E-1, qkr58E-2, qm, Qsox1, r, r-l, r2d2, Rab1, Rab14, Rab18, Rab2, Rab21, Rab23, Rab26, Rab27, Rab30, Rab32, Rab35, Rab4, Rab40,
Rab5, Rab6, Rab7, Rab8, Rabex-5, RabGGTa, RabGGTb, Rac1, Rac2, Rack1, rad50, Raf, RagA-B, Rala, RalGPS, Ranbp16, RanBP3, RanGAP, ranshi, Rap1, Rap2l, ras, Ras64B, Ras85D, raskol,
rasp, Rat1, Ravus, raw, Rbbp5, Rbf, Rbf2, Rbp6, Rbpn-5, Rbsn-5, Rca1, Rcd-1, Rcd2, Rcd4, Rcd5, rdgA, Rdh1, rdog, rdx, Reck, RecQ5, ReepB, REG, Reg-2, Reg-5,
regucalcin, Rel, Remo, Reps, REPTOR-BP, retm, retn, Rev1, RfC3, RfC38, RfC4, RFeSP, Rfk, Rfx, Rga, Rgk1, Rgl, rgn, Rh4, Rh5, Rhau, rhi, rho, rho-7, Rho1,
RhoGAP100F, RhoGAP16F, RhoGAP18B, RhoGAP19D, RhoGAP1A, RhoGAP54D, RhoGAP71E, RhoGAP93B, RhoGAPp190, RhoGEF3, RhoL, Ric, RIC-3, ric8a, Rich, rictor, Rift, rig, Rilpl, rin, Ripalpha, Rlb1, Rlip, Rm62, Rme-8,
RNASEK, RNaseMRP:RNA, RNaseX25, Rnb, Rnp4F, RnpS1, RnrL, RnrS, ro, robo1, robo2, Roc1a, Roc2, Roe1, rogdi, rols, Rop, roq, rost, row, Rox8, RPA1, Rph, RpL10Ab, RpL13,
RpL14, RpL18A, RpL21, RpL22, RpL23, RpL23A, RpL26, RpL27A, RpL28, RpL3, RpL30, RpL34a, RpL35, RpL35A, RpL36, RpL38, RpL39, RpL4, RpL41, RpL5, RpL7, RpL7-like, RpL7A, RpL8, RpLP0,
RpLP0-like, RpLP2, Rpn1, Rpn10, Rpn13, Rpn2, Rpn8, Rpp20, Rpp25, Rpp30, RpS10a, RpS10b, RpS11, RpS13, RpS14a, RpS15, RpS15Aa, RpS15Ab, RpS17, RpS2, RpS21, RpS23, RpS24, RpS25, RpS28a,
RpS28b, RpS29, RpS30, RpS3A, RpS4, RpS5a, RpS6, RpS7, RpS8, RpS9, Rpt2, Rpt3, Rpt4, Rpt5, Rpt6, Rrp1, Rrp42, Rrp5, Rsbp15, Rsf1, Rsph1, rswl, Rtca, RtcB, Rtel1,
rtet, Rtf1, Rtnl1, Rtnl2, rtv, Rubicon, rudhira, rump, run, rush, rut, rux, ry, RYBP, S, S6k, S6kII, S6KL, SA2, Sac1, Saf-B, Saf6, SAK, salm, salr,
sals, Sam-S, SamDC, Samuel, Sans, Sap-r, Sap30, Sap47, Sarm, Sas-4, Sas10, sav, sax, Saysd1, Sbat, sbb, Sbds, Sbf, sbr, Sc2, SC35, scaf6, SCaMC, Scamp, scaRNA:MeU5-G38,
scat, SCCRO, SCCRO3, SCCRO4, sced, scf, Scgbeta, Scm, scny, ScpX, Scr, scra, scramb1, Scsalpha1, Scsalpha2, ScsbetaA, ScsbetaG, scyl, sd, SdhA, SdhB, SdhBL, SdhD, sds22, sdt,
sea, Sec10, Sec15, Sec16, Sec20, Sec23, Sec24CD, Sec31, Sec6, Sec61alpha, Sec61beta, Sec61gamma, Sec71, Sec8, Secp43, SecS, Seipin, sel, SelR, Sem1, Sema1b, Sema5c, senju, sens-2, Septin1,
Septin4, SERCA, Serinc, sesB, Sesn, Set1, Set2, Set8, Setd3, Setx, SF1, SF2, Sf3a1, Sf3a2, Sf3b3, sff, Sfmbt, Sfp26Ad, Sfxn2, Sgf11, sgg, sgl, sgll, Sgs3, Sgt1,
Sh3beta, SH3PX1, Shc, shd, shep, shf, shg, shi, shn, shot, Shrm, shtd, shu, sick, side-VII, SIDL, sigmar, simj, Sin3A, sina, sip2, sip3, Sirt4, Sirt6, Sirup,
siz, Sk1, Sk2, skd, skl, SkpB, sktl, sky, slbo, Slbp, Slc45-1, SLC5A11, Sld5, sli, Slik, slim, Slip1, SLIRP1, SLIRP2, Slmap, slmo, slp1, slp2, Slu7, slv,
slx1, sm, smash, SmB, SMC1, SMC2, SMC5, SMC6, SmD1, SmD3, smg, Smg5, Smn, smo, smp-30, Smr, Sms, Smu1, Smvt, Smyd3, Smyd4-1, Smyd4-3, Smyd4-4, Smyd5, SmydA-8,
snama, Snapin, sncRNA:204, sncRNA:254, sncRNA:641, sncRNA:649, sncRNA:838, sncRNA:CR43701, snf, SNF4Agamma, sni, Snm1, Snoo, snoRNA:185, snoRNA:229, snoRNA:2R:9445205, snoRNA:2R:9445410, snoRNA:CG31191-a, snoRNA:Dek-a, snoRNA:gcl-a, snoRNA:hts-a, snoRNA:Me18S-A1576, snoRNA:Me18S-A425, snoRNA:Me18S-A469, snoRNA:Me18S-C1096,
snoRNA:Me18S-C1366, snoRNA:Me18S-G1620, snoRNA:Me18S-U1356a, snoRNA:Me18S-U1356b, snoRNA:Me28S-A2113, snoRNA:Me28S-A774a, snoRNA:Me28S-A774b, snoRNA:Me28S-C2645a, snoRNA:Me28S-C2645b, snoRNA:Me28S-C2645c, snoRNA:Me28S-C3227a, snoRNA:Me28S-C3227b, snoRNA:Me28S-G3253, snoRNA:Me28S-U1848, snoRNA:Me28S-U3344a, snoRNA:Or-aca2, snoRNA:Or-CD11a, snoRNA:Psi18S-1086, snoRNA:Psi18S-1275, snoRNA:Psi18S-1347a, snoRNA:Psi18S-1347b, snoRNA:Psi18S-176, snoRNA:Psi18S-525a, snoRNA:Psi18S-640a, snoRNA:Psi18S-920,
snoRNA:Psi28S-1153, snoRNA:Psi28S-2442a, snoRNA:Psi28S-2566, snoRNA:Psi28S-2622, snoRNA:Psi28S-3308, snoRNA:Psi28S-3327a, snoRNA:Psi28S-3342, snoRNA:U14:30Ea, snoRNA:U14:30Eb, snoRNA:U49:66Da, snoRNA:U49:66Db, Snp, Snr1, snRNA:LU, snRNA:U12, snRNA:U1:21D, snRNA:U1:95Ca, snRNA:U2:34ABc, snRNA:U2:38ABb, snRNA:U4:38AB, snRNA:U4:39B, snRNA:U5:34A, snRNA:U5:38ABa, snRNA:U5:63BC, snRNA:U7,
snRNP-U1-70K, snRNP-U1-C, SNRPG, Snup, Snx16, Snx21, Snx27, Snx3, Snx6, snz, so, Socs16D, Socs36E, Sod3, Sodh2, solo, sordd1, Sos, soti, Sou, sowah, Sox14, Sox21b, SoxN, SoYb,
SP1173, sp3, Spag1, SPARC, spas, Spase25, Spc105R, Spc25, spd-2, SpdS, Spf30, Spf45, spg, spi, spidey, spir, Spn, spn-B, spn-D, spn-E, Spn27A, Spn42Da, Spn42Db, Spn42Dc, Spn42De,
Spn55B, Spn88Eb, SPoCk, spoon, SppL, Spps, spri, Spt-I, Spt20, Spt5, Spt7, Sptr, spz, sqd, sqh, Sqor, squ, sqz, sr, sra, Sras, SREBP, Srg3, Srlp, srp,
Srp14, Srp19, Srp54, Srp54k, Srp68, Srpk79D, SrpRbeta, Srrm1, Srrm234, Srx, Sry-alpha, Sry-beta, Sry-delta, Ssadh, Sse, ssh, Ssl1, ssp3, SsRbeta, sstn, ssx, Start1, stas, stau, stc,
stck, ste24a, step, stg, stil, Stim, Sting, Stip1, stl, stmA, Stoml2, stops, Strica, Strip, Stt3A, STUB1, stumps, sturkopf, stwl, stx, sty, Su(dx), su(f), Su(H), su(Hw),
Su(P), su(sable), Su(Tpl), Su(var)2-10, Su(var)2-HP2, Su(var)3-3, Su(var)3-7, Su(z)2, subdued, sug, Sugb, Sulf1, Sumo, Sur-8, Surf4, sut1, Suv3, Svil, Svip, svp, svr, sw, swa, swi2, SWIP,
Swip-1, swm, sws, sxc, Sxl, Syb, Sym, Syn2, Synj, Syp, Syx13, Syx16, Syx17, Syx5, Syx6, Syx7, t-cup, T48, Tab2, tacc, Taf1, Taf12, Taf13, TAF1B, Taf3,
Taf4, Taf6, Taf8, Taf9, tai, Tailor, Tak1, Taldo, Tango10, Tango11, Tango14, Tango2, Tango5, Tango6, tank, tant, Tap42, tapas, Tapdelta, tara, Targ3, Task6, tau, tay, Taz,
Tb, Tbc1d15-17, TBC1D23, TBC1d7, Tbc1d8-9, Tbcc, Tbcd, Tbce, Tbh, Tbp, TBPH, Tcs4, Tcs5, Tcs6, Tdg, Tdrd3, tef, tefu, Teh1, tei, tej, Tektin-C, temp, Ten-a, Ten-m,
Tep1, Tep2, Tep4, Tet, tex, tey, TfAP-2, Tfb1, Tfb4, TfIIA-L, TfIIA-S, TfIIB, TfIIEalpha, TfIIFalpha, TfIIS, Tgi, tgo, Tgs1, TH1, THADA, tho2, thoc5, Thor, ThrRS, ths,
tilB, Tim10, Tim17b, Tim17b1, Tim23, timeout, Tina-1, tinc, tio, Tip60, Tis11, tko, Tl, Tlk, Tm1, Tmem131, Tmem18, Tmem214, Tmem43, Tmep, Tmf, Tmtc4, tna, Tnks, Tnpo-SR,
Tob, toc, Toll-7, Tollo, Tom70, Top1, Top2, Top3beta, Topors, TORIP, Torsin, tos, tou, TP53INP, Tpc1, Tpi, TpnC73F, Tpst, Tpt, tra2, Traf4, Traf6, TRAM, Trax, trbd,
trbl, trc, Tre1, Treh, trem, Trf, Trf2, Trf4-1, trh, trio, Trl, Trmt112, Trmt6, Trmt61, tRNA:Ala-AGC-2-1, tRNA:Ala-AGC-2-11, tRNA:Ala-AGC-2-6, tRNA:Ala-AGC-2-7, tRNA:Ala-AGC-2-8, tRNA:Ala-CGC-1-2, tRNA:Ala-CGC-1-3, tRNA:Ala-TGC-1-1, tRNA:Arg-ACG-1-1, tRNA:Arg-ACG-1-3, tRNA:Arg-ACG-1-4,
tRNA:Arg-CCT-1-2, tRNA:Arg-CCT-1-3, tRNA:Arg-TCG-2-1, tRNA:Arg-TCG-2-4, tRNA:Asn-GTT-1-1, tRNA:Asn-GTT-1-3, tRNA:Asn-GTT-1-4, tRNA:Asn-GTT-1-6, tRNA:Asn-GTT-1-7, tRNA:Asn-GTT-1-8, tRNA:Asn-GTT-1-9, tRNA:Asp-GTC-1-2, tRNA:Asp-GTC-1-3, tRNA:Asp-GTC-1-6, tRNA:Asp-GTC-1-7, tRNA:Asp-GTC-2-1, tRNA:Asp-GTC-3-1, tRNA:CR32123:Psi, tRNA:Cys-GCA-1-1, tRNA:Cys-GCA-1-2, tRNA:Cys-GCA-1-3, tRNA:Gln-TTG-1-2, tRNA:Gln-TTG-1-3, tRNA:Glu-CTC-2-1, tRNA:Glu-CTC-2-2,
tRNA:Glu-CTC-2-3, tRNA:Glu-CTC-3-1, tRNA:Glu-CTC-3-2, tRNA:Glu-CTC-3-3, tRNA:Glu-CTC-3-4, tRNA:Glu-CTC-3-5, tRNA:Glu-CTC-3-6, tRNA:Glu-CTC-3-8, tRNA:Glu-CTC-3-9, tRNA:Glu-CTC-5-1Psi, tRNA:Glu-TTC-1-3, tRNA:Glu-TTC-1-4, tRNA:Glu-TTC-1-5, tRNA:Glu-TTC-1-6, tRNA:Gly-GCC-1-12, tRNA:Gly-GCC-1-3, tRNA:Gly-GCC-1-8, tRNA:Gly-TCC-1-2, tRNA:Gly-TCC-2-2, tRNA:His-GTG-1-1, tRNA:His-GTG-1-2, tRNA:His-GTG-1-3, tRNA:His-GTG-1-4, tRNA:His-GTG-2-1Psi, tRNA:Ile-AAT-1-1,
tRNA:Ile-AAT-1-3, tRNA:Ile-AAT-1-4, tRNA:Ile-AAT-1-5, tRNA:Ile-AAT-1-8, tRNA:Ile-AAT-1-9, tRNA:Ile-TAT-1-1, tRNA:Ile-TAT-1-2, tRNA:iMet-CAT-1-4, tRNA:iMet-CAT-1-5, tRNA:Leu-AAG-1-1, tRNA:Leu-CAA-1-1, tRNA:Leu-CAA-2-2, tRNA:Leu-CAA-2-3, tRNA:Leu-CAG-1-1, tRNA:Leu-CAG-1-5, tRNA:Leu-CAG-1-6, tRNA:Leu-TAA-1-1, tRNA:Leu-TAG-1-1, tRNA:Leu-TAG-1-2, tRNA:Lys-CTT-1-12, tRNA:Lys-CTT-1-5, tRNA:Lys-CTT-2-1Psi, tRNA:Lys-TTT-2-1, tRNA:Lys-TTT-2-4, tRNA:Met-CAT-1-1,
tRNA:Met-CAT-1-2, tRNA:Met-CAT-2-1, tRNA:Phe-GAA-1-3, tRNA:Phe-GAA-1-4, tRNA:Phe-GAA-1-5, tRNA:Phe-GAA-1-7, tRNA:Pro-AGG-1-3, tRNA:Pro-AGG-1-4, tRNA:Pro-CGG-2-3, tRNA:Pro-TGG-1-2, tRNA:Pro-TGG-1-4, tRNA:Ser-AGA-2-1, tRNA:Ser-AGA-3-1, tRNA:Ser-CGA-1-1, tRNA:Ser-CGA-1-2, tRNA:Ser-GCT-1-1, tRNA:Ser-GCT-2-4, tRNA:Ser-GCT-2-5, tRNA:Ser-TGA-1-1, tRNA:Ser-TGA-2-1, tRNA:Thr-AGT-1-4, tRNA:Thr-AGT-1-5, tRNA:Thr-AGT-1-6, tRNA:Thr-AGT-1-7, tRNA:Thr-AGT-2-1,
tRNA:Thr-CGT-1-3, tRNA:Thr-TGT-2-3, tRNA:Trp-CCA-2-2, tRNA:Trp-CCA-2-3, tRNA:Trp-CCA-2-4, tRNA:Trp-CCA-2-5, tRNA:Trp-CCA-2-6, tRNA:Tyr-GTA-1-4, tRNA:Tyr-GTA-1-5, tRNA:Tyr-GTA-1-6, tRNA:Tyr-GTA-1-7, tRNA:Tyr-GTA-1-8, tRNA:Val-AAC-2-1, tRNA:Val-AAC-2-2, tRNA:Val-AAC-2-3, tRNA:Val-CAC-1-1, tRNA:Val-CAC-2-5, tRNA:Val-CAC-2-6, tRNA:Val-TAC-1-1, tRNA:Val-TAC-1-2, trol, Trp1, Trpgamma, Trpm, TrpRS,
TrpRS-m, trr, Trs20, Trs31, Trs33, trsn, trx, Trxr1, TrxT, Try29F, Ts, Tsen15, Tsen2, Tsen34, Tsf2, tsh, Tsp39D, Tsp3A, Tsp42Ea, Tsp42Ed, Tsp42Ee, Tsp42Ef, Tsp42Ej, Tsp42El, Tsp47F,
Tsp86D, Tsp96F, tsu, Ttc19, Ttc7, Ttd14, tth, Tti1, ttk, TTLL12, TTLL4A, tty, tub, tud, Tudor-SN, tun, tup, tweek, twin, twit, twr, tws, twz, tx, tyf,
tyn, tzn, U2A, U2af38, U2af50, Uba1, Uba2, Uba4, Uba5, Ubc6, UbcE2M, Ube3a, Ube4B, Ubi-p5E, Ubi-p63E, ubl, UBL3, Ublcp1, Ubqn, Ubr1, Uch, Uch-L5, Ucp4A, udt, Uev1A,
uex, Ufc1, Ufd1, Ugalt, UGP, Ugt302C1, Ugt307A1, Ugt316A1, Ugt35A1, Ugt35C1, Ugt37D1, Ugt49B1, Ugt49C1, Uhg2, Uhg3, Uhg5, Uhg8, Ulp1, unc, Unc-115a, unc-119, unc-4, unc-5, Unc-76, Unc50,
unk, uno, unpg, upd2, upd3, Upf1, Upf2, upSET, UQCR-11, UQCR-6.4, UQCR-Q, uri, Urod, Use1, ush, usp, Usp1, Usp10, Usp14, Usp16-45, Usp2, Usp30, Usp32, Usp39, Usp47,
Usp5, Usp7, Utx, Uvrag, Vamp7, Vang, vari, vas, Vav, velo, Veneno, vers, vg, Vha100-2, Vha100-4, Vha13, Vha14-1, Vha16-1, Vha26, Vha36-1, Vha55, Vha68-2, VhaAC39-1, VhaAC45, VhaM9.7-a,
VhaM9.7-b, VhaM9.7-c, VhaPPA1-1, vib, vig, vimar, Vinc, vir-1, vkg, vlc, Vlet, vls, Vm26Aa, Vml, Vps13, Vps15, Vps16A, Vps16B, Vps2, Vps24, Vps28, Vps29, Vps33B, Vps35, Vps39,
Vps4, Vps45, Vps53, vri, Vrp1, vsg, Vsx1, Vsx2, vtd, vvl, wac, wake, wap, wapl, WASp, waw, wb, Wbp2, wcy, wda, wde, Wdfy2, wdn, wdp, Wdr24,
Wdr33, Wdr37, Wdr59, Wdr62, Wdr92, wech, Wee1, wfs1, wg, wge, wgn, whd, wit, wkd, wmd, wnd, Wnt5, woc, wrd, WRNexo, Wsck, wuho, wun, wupA, Wwox,
X11L, x16, Xbp1, Xe7, xit, XNP, Xpc, Xpd, XRCC1, Xrp1, Xxylt, yata, yellow-f2, yem, yin, yip2, yki, Ykt6, YL-1, YME1L, Yod1, Ypel, yrt, Ythdc1, Ythdf,
ytr, yuri, Zaf1, ZAP3, zf30C, zfh1, zfh2, Zfrp8, Zip102B, Zip48C, Zip88E, Zip99C, Zir, Ziz, Zmynd8, ZnT41F, ZnT49B, ZnT63C, ZnT77C, ZnT86D, zpg, zuc, Zw, Zwilch, Zyx

Factor: Ubx (Ultrabithorax)
